embryonic placenta morphogenesis
Mus musculus, miEAA, miRPathDB GO Biological process mature

microRNAs (6):
- mmu-miR-1960
- mmu-miR-148a-3p
- mmu-miR-125b-2-3p
- mmu-miR-152-3p
- mmu-miR-201-5p
- mmu-miR-148b-3p
